# HIPK1 (homeodomain interacting protein kinase 1)

Organism: Homo sapiens
Source: KEA3, PhosphoNetworks.rawKSI library
Content: substrates found on protein microarrays (PhosphoNetworks)

Substrates (65):
- ACAP2 (ArfGAP with coiled-coil, ankyrin repeat and PH domains 2)
- AGER (advanced glycosylation end-product specific receptor)
- ASAP3 (ArfGAP with SH3 domain, ankyrin repeat and PH domain 3)
- ATF6 (activating transcription factor 6)
- BAD (BCL2 associated agonist of cell death)
- BCKDK (branched chain keto acid dehydrogenase kinase)
- BMX (BMX non-receptor tyrosine kinase)
- CAMKK1 (calcium/calmodulin dependent protein kinase kinase 1)
- CCM2 (CCM2 scaffold protein)
- CDK2 (cyclin dependent kinase 2)
- CEP43 (centrosomal protein 43)
- CHEK1 (checkpoint kinase 1)
- CHEK2 (checkpoint kinase 2)
- CHGB (chromogranin B)
- CHIC2 (cysteine rich hydrophobic domain 2)
- COPS6 (COP9 signalosome subunit 6)
- CSRP3 (cysteine and glycine rich protein 3)
- CSTF2T (cleavage stimulation factor subunit 2 tau variant)
- DHX29 (DExH-box helicase 29)
- DNAJB2 (DnaJ heat shock protein family (Hsp40) member B2)
- DSE (dermatan sulfate epimerase)
- ECSIT (ECSIT signaling integrator)
- EIF4B (eukaryotic translation initiation factor 4B)
- ERCC6L (ERCC excision repair 6 like DNA helicase)
- FGR (FGR proto-oncogene, Src family tyrosine kinase)
- GNA12 (G protein subunit alpha 12)
- GRHL1 (grainyhead like transcription factor 1)
- H1-0 (H1.0 linker histone)
- HCLS1 (hematopoietic cell-specific Lyn substrate 1)
- ISL1 (ISL LIM homeobox 1)
- LDOC1 (LDOC1 regulator of NFKB signaling)
- LUZP1 (leucine zipper protein 1)
- MAPK1 (mitogen-activated protein kinase 1)
- MAX (MYC associated transcriptional regulator X)
- MDM4 (MDM4 regulator of p53)
- MEIS2 (Meis homeobox 2)
- MTA1 (metastasis associated 1)
- MYRF (myelin regulatory factor)
- NANOS1 (nanos C2HC-type zinc finger 1)
- NELFB (negative elongation factor complex member B)
- NOC2L (NOC2 like nucleolar associated transcriptional repressor)
- NUP107 (nucleoporin 107)
- NUP133 (nucleoporin 133)
- OGG1 (8-oxoguanine DNA glycosylase)
- PBX2 (PBX homeobox 2)
- PDS5A (PDS5 cohesin associated factor A)
- PGM1 (phosphoglucomutase 1)
- POLA2 (DNA polymerase alpha 2, accessory subunit)
- PRKACA (protein kinase cAMP-activated catalytic subunit alpha)
- PRKACB (protein kinase cAMP-activated catalytic subunit beta)
- PRKCD (protein kinase C delta)
- PRKD2 (protein kinase D2)
- RBM17 (RNA binding motif protein 17)
- RET (ret proto-oncogene)
- RIPK3 (receptor interacting serine/threonine kinase 3)
- RPS6KA2 (ribosomal protein S6 kinase A2)
- RXRG (retinoid X receptor gamma)
- SMUG1 (single-strand-selective monofunctional uracil-DNA glycosylase 1)
- SNUPN (snurportin 1)
- SRSF5 (serine and arginine rich splicing factor 5)
- SSBP4 (single stranded DNA binding protein 4)
- STK16 (serine/threonine kinase 16)
- TERF1 (telomeric repeat binding factor 1)
- ZBTB18 (zinc finger and BTB domain containing 18)
- ZBTB44 (zinc finger and BTB domain containing 44)
